Breast_Glinsky04_14genes_survival
Homo sapiens, GeneSigDB

Table 1 Gene expression signatures predicting survival of breast cancer patients

Tissue: Breast
Study organism: Human
Platform: affy_HG-U95Av2
Source paper: PMID 15073102, Table1d1

Genes (13):
- ALDH4A1 (aldehyde dehydrogenase 4 family member A1)
- AP2B1 (adaptor related protein complex 2 subunit beta 1)
- BBC3 (BCL2 binding component 3)
- CMC2 (C-X9-C motif containing 2)
- DCK (deoxycytidine kinase)
- ECT2 (epithelial cell transforming 2)
- EXT1 (exostosin glycosyltransferase 1)
- GMPS (guanosine monophosphate synthase)
- MS4A7 (membrane spanning 4-domains A7)
- OXCT1 (3-oxoacid CoA-transferase 1)
- PALM2AKAP2 (PALM2 and AKAP2 fusion)
- TGFB3 (transforming growth factor beta 3)
- TMEM74B (transmembrane protein 74B)
